GO term: regulation of lysosomal protein catabolic process
Species: Homo sapiens
Database: Gene Ontology annotations
Description: Any process that modulates the frequency, rate or extent of lysosomal protein catabolic process.
Identifier: GO:1905165
Synonyms: regulation of cellular protein breakdown in lysosome; regulation of cellular protein catabolic process in lysosome; regulation of cellular protein catabolism in lysosome; regulation of cellular protein degradation in lysosome; regulation of lysosomal protein catabolism; regulation of lysosomal protein degradation
Parent terms: is a regulation of protein catabolic process in the vacuole
Regulates: regulates lysosomal protein catabolic process
Child terms with annotated genes: negative regulation of lysosomal protein catabolic process (5); positive regulation of lysosomal protein catabolic process (6)
Aspect: biological process
Evidence codes: IEA electronic annotation; IGI genetic interaction; IMP mutant phenotype; TAS traceable author statement

Genes annotated directly (2):
- GBA1 (glucosylceramidase beta 1): involved in, TAS PMID:25456120
- ATP13A2 (ATPase cation transporting 13A2): involved in, IMP PMID:23499937; IGI with UniProtKB:Q9CTG6 PMID:24334770; IEA

Further genes annotated to more specific terms (10):
GGA3, LAPTM4B, LAPTM5, LDLR, LRP1, LRP2, MARCHF2, MGAT3, USP8, VPS35
